Organism: Homo sapiens
Source: DSigDB
Evidence: PubChem bioassay activity

Targets (5):
- CYP19A1 (cytochrome P450 family 19 subfamily A member 1): Potency 68.5199 uM
- ESR1 (estrogen receptor 1): Potency 1.3785 uM; ER Potency (uM) 1.85845 uM; Potency 2.1668 uM
- NFE2L2 (NFE2 like bZIP transcription factor 2): Ratio Potency (uM) 0.587692 uM
- NR1H4 (nuclear receptor subfamily 1 group H member 4)
- PPARG (peroxisome proliferator activated receptor gamma): Potency 4.3593 uM

Compound: Picoxystrobin
